NRIF signals cell death from the nucleus
Rattus norvegicus, Reactome, Enrichment Map gene sets

Identifier: 10184959
Note: members projected from human orthologs

Genes (14):
- Aph1a (aph-1A gamma-secretase subunit)
- Itgb3bp (integrin subunit beta 3 binding protein)
- Ncstn (nicastrin)
- Ngf (nerve growth factor)
- Ngfr (nerve growth factor receptor)
- Psen1 (presenilin 1)
- Psen2 (presenilin 2)
- Psenen (presenilin enhancer gamma secretase subunit)
- Rps27a (ribosomal protein S27a)
- Sqstm1 (sequestosome 1)
- Traf6 (TNF receptor associated factor 6)
- Ubb (ubiquitin B)
- Ubbl1 (ubiquitin B like 1)
- Ubc (ubiquitin C)
